GM1 gangliosidosis type 2
Mus musculus, Alliance of Genome Resources disease annotations

A GM1 gangliosidosis that is characterized by slowly progressive generalized neurodegeneration and mild skeletal changes, with onset between 7 months and 3 years of age.

Identifier: DOID:0080501
Synonyms: generalized GM1 gangliosidosis, juvenile type; generalized GM1 gangliosidosis, late-infantile type; generalized GM1 gangliosidosis, type 2; generalized GM1 gangliosidosis, type II; GM1G2; GM1-gangliosidosis, type II
Parent terms: is a GM1 gangliosidosis
Evidence codes: IEA electronic annotation

Associated genes (1):
- Glb1 (galactosidase, beta 1): implicated via orthology, IEA based on GLB1 (Hsa)
